Intracellular Signalling Through LHCGR Receptor and Luteinizing Hormone Choriogonadotropin
Rattus norvegicus, SMPDB, Enrichment Map gene sets

Identifier: SMP0000338
Note: members projected from human orthologs

Genes (9):
Adcy2, Cga, Creb1, Gnb1, Gngt1, Lhb, Lhcgr, Ppp1ca, Prkacb
